GO0042089 cytokine biosynthetic process
Homo sapiens, miEAA, miRWalk GO mature

microRNAs (3):
- hsa-miR-124-3p
- hsa-miR-26b-5p
- hsa-miR-107
